NONHSAG009911
Homo sapiens, miEAA, NPInter mature

microRNAs (4):
hsa-miR-212-5p, hsa-miR-485-3p, hsa-miR-135b-5p, hsa-miR-539-3p
